Organism: Homo sapiens
Source: Harmonizome dataset PFOCR Pathway Figure Associations 2024
Set type: pathway
Association: protein-pathway associations extracted from figures in published literature
Measurement: association by literature curation

Genes (13):
GLI1, ALDH2, CXCR4, SMO, CD55, ALDH1A1, CTNNB1, ALDH3A1, NANOG, EPCAM, SOX2, ALDH1A3, CD44

Gene list: PMC11012648__F1
Informed by Cancer Stem Cells of Solid Tumors: Advances in Treatments Targeting Tumor-Promoting Factors and Pathways (Pathway Figure Optical Character Recognition, )
Study: PMC11012648
Link: https://pfocr.wikipathways.org/figures/PMC11012648__F1.html
